SIGLEC8 (Homo sapiens): relations recorded in curated interaction databases

SIGLEC8 interacts with TFF1 (IntAct/BioGRID) [PMID 21982860].